Disease: Ehlers-Danlos syndrome, spondylodysplastic type, 3
Species: Homo sapiens
Database: GenCC gene-disease validity submissions
Identifier: MONDO:0012873

Genes (1):
- SLC39A13 (solute carrier family 39 member 13): limited (autosomal recessive, Ambry Genetics); definitive (autosomal recessive, ClinGen) PMID:18513683 PMID:18985159; strong (autosomal recessive, Genomics England PanelApp); strong (autosomal recessive, Labcorp Genetics (formerly Invitae)) PMID:251254 PMID:18513683; 3 more
